# autosomal recessive distal hereditary motor neuronopathy 7

Organism: Homo sapiens
Source: Alliance of Genome Resources disease annotations
Evidence codes: IAGP association of genotype and phenotype

An autosomal recessive distal hereditary motor neuronopathy characterized by onset of lower leg weakness in the first decade and that has material basis in homozygous or compound heterozygous mutation in the VWA1 gene on chromosome 1p36.

Associated genes (1):
- VWA1 (von Willebrand factor A domain containing 1): implicated, IAGP

Identifier: DOID:0081426
Synonyms: distal hereditary motor neuropathy, autosomal recessive 7; hereditary motor neuropathy with myopathic features; HMNMYO; HMNR7
Parent terms: is a autosomal recessive distal hereditary motor neuronopathy; is a muscular dystrophy
